METTL8 (Homo sapiens): relations recorded in MSigDB transcription factor motif sets

METTL8 has its expression controlled by IL10; MAX; MEF2A; MEIS1; MYC; MYOD1; POU2F1; REPIN1; SPI1; TCF3; TFAP4; TFCP2; TGIF1.